# Warts

Organism: Homo sapiens
Source: Harmonizome dataset DisGeNET Gene-Disease Associations
Set type: disease
Association: gene-disease associations curated from genetic association studies
Measurement: genetic association by data aggregation from genome-wide association and other genetic association studies

Genes (36):
- ATP5F1D (ATP synthase F1 subunit delta)
- BLNK (B cell linker)
- CARMIL2 (capping protein regulator and myosin 1 linker 2)
- CD274 (CD274 molecule)
- CD79A (CD79a molecule)
- CD79B (CD79b molecule)
- CDKN2A (cyclin dependent kinase inhibitor 2A)
- CIB1 (calcium and integrin binding 1)
- CXCR4 (C-X-C motif chemokine receptor 4)
- DCLRE1C (DNA cross-link repair 1C)
- DOCK8 (dedicator of cytokinesis 8)
- ECM1 (extracellular matrix protein 1)
- FCN3 (ficolin 3)
- IFNB1 (interferon beta 1)
- IGLL1 (immunoglobulin lambda like polypeptide 1)
- IKBKG (inhibitor of nuclear factor kappa B kinase regulatory subunit gamma)
- IL7 (interleukin 7)
- KRT1 (keratin 1)
- KRT16 (keratin 16)
- KRT9 (keratin 9)
- LATS1 (large tumor suppressor kinase 1)
- LRRC8A (leucine rich repeat containing 8 VRAC subunit A)
- MYC (MYC proto-oncogene, bHLH transcription factor)
- PCNA (proliferating cell nuclear antigen)
- PIK3CA (phosphatidylinositol-4,5-bisphosphate 3-kinase catalytic subunit alpha)
- PIK3R1 (phosphoinositide-3-kinase regulatory subunit 1)
- PKHD1 (PKHD1 ciliary IPT domain containing fibrocystin/polyductin)
- PRP4K (pre-mRNA processing factor kinase PRP4K)
- STK4 (serine/threonine kinase 4)
- TCF3 (transcription factor 3)
- TLR3 (toll like receptor 3)
- TLR9 (toll like receptor 9)
- TMC6 (transmembrane channel like 6)
- TMC8 (transmembrane channel like 8)
- TP53 (tumor protein p53)
- XPA (XPA, DNA damage recognition and repair factor)

Link: https://www.disgenet.org/browser/0/1/0/C3665596
